Organism: Candida albicans SC5314
Source: Candida Genome Database phenotype annotations

Genes whose perturbation gives this phenotype (1):
- HOG1 (mitogen-activated protein kinase): null, homozygous diploid, classical genetics PMID:29588408

Phenotype: resistance to chemicals: decreased (sodium nitrite)
Parent terms: is a resistance to chemicals: decreased
